Gene set: H3K4me3_mammary epithelial cell_hg19_1
Species: Homo sapiens
Database: Harmonizome dataset ENCODE Histone Modification Site Profiles
Set type: histone modification site profile
Association: gene-histone modification site profile associations by modification of histone near gene in cell line
Measurement: histone DNA-binding by ChIP-seq

Genes (2162):
A4GALT AAAS AACS AADAT AAGAB AAK1 AAMDC AAMP AANAT AAR2 AARD AARS1 AARS2 AARSD1 AASDH AASDHPPT AASS AATF ABAT ABCA1 ABCA11P ABCA12 ABCA17P ABCA2 ABCA3
ABCA5 ABCA7 ABCB10 ABCB6 ABCB7 ABCB8 ABCB9 ABCC1 ABCC10 ABCC13 ABCC3 ABCC4 ABCC5 ABCC8 ABCD1 ABCD2 ABCD3 ABCD4 ABCE1 ABCF2 ABCF3 ABCG2 ABCG4 ABHD1 ABHD10
ABHD11 ABHD12 ABHD12B ABHD13 ABHD14A ABHD14A-ACY1 ABHD14B ABHD15 ABHD17A ABHD17B ABHD17C ABHD18 ABHD2 ABHD3 ABHD4 ABHD5 ABHD6 ABHD8 ABI1 ABI2 ABL1 ABL2 ABLIM1 ABLIM2 ABLIM3
ABO ABRACL ABT1 ABTB1 ABTB2 ABTB3 ACAA1 ACAA2 ACACA ACAD10 ACAD11 ACAD8 ACAD9 ACADL ACADM ACADS ACADSB ACADVL ACAN ACAP2 ACAP3 ACAT1 ACAT2 ACBD3 ACBD4
ACBD5 ACBD6 ACBD7 ACCS ACD ACE ACER2 ACER3 ACHE ACIN1 ACKR3 ACLY ACO1 ACO2 ACOT1 ACOT12 ACOT13 ACOT2 ACOT4 ACOT7 ACOT8 ACOT9 ACOX1 ACOX3 ACOXL
ACP1 ACP2 ACP3 ACP5 ACP6 ACSF2 ACSF3 ACSL1 ACSL3 ACSL4 ACSL6 ACSM3 ACSS1 ACSS2 ACTA2 ACTB ACTG1 ACTL10 ACTL6A ACTMAP ACTN1 ACTN2 ACTN3 ACTR10 ACTR1A
ACTR1B ACTR2 ACTR3 ACTR3B ACTR3C ACTR5 ACTR6 ACTR8 ACTRT3 ACVR1 ACVR1B ACVR1C ACVR2A ACVR2B ACY1 ACY3 ACYP1 ACYP2 ADA ADAM10 ADAM11 ADAM12 ADAM15 ADAM17 ADAM19
ADAM22 ADAM23 ADAM8 ADAM9 ADAMTS1 ADAMTS12 ADAMTS14 ADAMTS15 ADAMTS17 ADAMTS19 ADAMTS20 ADAMTS3 ADAMTS5 ADAMTS6 ADAMTS7 ADAMTS8 ADAMTS9 ADAMTSL1 ADAMTSL3 ADAMTSL4 ADAMTSL5 ADAP1 ADAP2 ADAR ADARB1
ADARB2 ADAT1 ADAT2 ADAT3 ADCK1 ADCK2 ADCK5 ADCY1 ADCY3 ADCY4 ADCY5 ADCY6 ADCY8 ADCY9 ADD1 ADD2 ADGB ADGRA2 ADGRA3 ADGRB2 ADGRB3 ADGRD2 ADGRE2 ADGRE5 ADGRF1
ADGRF3 ADGRF4 ADGRG1 ADGRG2 ADGRG6 ADGRL1 ADGRL2 ADGRV1 ADH5 ADHFE1 ADI1 ADIPOR1 ADIPOR2 ADIRF ADISSP ADK ADM ADM2 ADNP ADNP2 ADO ADORA1 ADORA2A-AS1 ADORA2B ADPGK
ADPRH ADPRM ADPRS ADRA1A ADRA1B ADRA1D ADRA2A ADRA2B ADRA2C ADRB1 ADRB2 ADRB3 ADRM1 ADSL ADSS1 ADSS2 AEBP2 AEN AFAP1 AFAP1L1 AFAP1L2 AFF1 AFF2 AFF4 AFG3L1P
AFG3L2 AFMID AFTPH AGA AGAP1 AGAP11 AGAP3 AGBL2 AGBL3 AGBL4 AGBL5 AGFG1 AGFG2 AGGF1 AGK AGL AGMAT AGO1 AGO2 AGO3 AGO4 AGPAT1 AGPAT2 AGPAT3 AGPAT4
AGPAT5 AGPS AGR2 AGTPBP1 AGTR1 AGTRAP AHCTF1 AHCY AHCYL1 AHCYL2 AHDC1 AHI1 AHNAK2 AHSA1 AHSA2P AIDA AIF1L AIFM1 AIFM2 AIG1 AIMP1 AIMP2 AIP AIRIM AJAP1
AJM1 AK1 AK2 AK3 AK4 AK5 AK7 AK8 AK9 AKAP1 AKAP10 AKAP11 AKAP12 AKAP13 AKAP17A AKAP5 AKAP7 AKAP8 AKAP8L AKAP9 AKIP1 AKIRIN1 AKIRIN2 AKR1A1 AKR1B1
AKR1B15 AKR1C1 AKR1E2 AKR7A2 AKR7A3 AKR7L AKT1 AKT1S1 AKT2 AKTIP ALAD ALAS1 ALCAM ALDH16A1 ALDH18A1 ALDH1A2 ALDH1A3 ALDH1B1 ALDH1L1 ALDH1L2 ALDH3A2 ALDH4A1 ALDH5A1 ALDH6A1 ALDH7A1
ALDH9A1 ALDOA ALDOC ALG1 ALG10 ALG10B ALG11 ALG12 ALG13 ALG14 ALG2 ALG3 ALG5 ALG6 ALG8 ALG9 ALK ALKBH1 ALKBH2 ALKBH3 ALKBH4 ALKBH6 ALKBH7 ALKBH8 ALMS1
ALOX12 ALOX12P2 ALOX15B ALOX15P1 ALOX5 ALPK1 ALPL ALS2 ALS2CL ALX1 ALX4 ALYREF AMACR AMBRA1 AMD1 AMDHD1 AMDHD2 AMER1 AMER2 AMER3 AMFR AMIGO1 AMIGO2 AMIGO3 AMMECR1L
AMN AMN1 AMOT AMOTL1 AMOTL2 AMPD2 AMPD3 AMPH AMZ1 AMZ2 AMZ2P1 ANAPC1 ANAPC10 ANAPC11 ANAPC13 ANAPC15 ANAPC16 ANAPC2 ANAPC4 ANAPC5 ANAPC7 ANG ANGEL1 ANGEL2 ANGPT1
ANGPTL2 ANGPTL4 ANGPTL5 ANK1 ANK2 ANK3 ANKAR ANKDD1A ANKEF1 ANKFY1 ANKH ANKHD1 ANKHD1-EIF4EBP3 ANKIB1 ANKK1 ANKLE1 ANKLE2 ANKMY1 ANKMY2 ANKRA2 ANKRD10 ANKRD11 ANKRD12 ANKRD13A ANKRD13C
ANKRD13D ANKRD16 ANKRD17 ANKRD18A ANKRD18B ANKRD18DP ANKRD19P ANKRD2 ANKRD20A11P ANKRD20A2P ANKRD20A3P ANKRD20A5P ANKRD20A8P ANKRD22 ANKRD24 ANKRD26 ANKRD26P3 ANKRD27 ANKRD28 ANKRD29 ANKRD31 ANKRD33B ANKRD34A ANKRD34B ANKRD35
ANKRD36 ANKRD36B ANKRD36BP2 ANKRD37 ANKRD39 ANKRD40 ANKRD42 ANKRD44 ANKRD45 ANKRD46 ANKRD49 ANKRD50 ANKRD52 ANKRD53 ANKRD54 ANKRD6 ANKRD63 ANKRD65 ANKRD9 ANKS1A ANKS1B ANKS3 ANKS6 ANKZF1 ANLN
ANO1 ANO10 ANO2 ANO4 ANO5 ANO6 ANO8 ANO9 ANOS1 ANP32A ANP32B ANP32E ANPEP ANTXR1 ANTXR2 ANXA11 ANXA3 ANXA4 ANXA6 ANXA7 ANXA8L1 AOPEP AOX1 AP1AR AP1B1
AP1G1 AP1G2 AP1M1 AP1M2 AP1S1 AP1S2 AP1S3 AP2A1 AP2A2 AP2B1 AP2M1 AP2S1 AP3B1 AP3B2 AP3D1 AP3M1 AP3M2 AP3S1 AP3S2 AP4B1 AP4E1 AP4M1 AP4S1 AP5M1 AP5S1
AP5Z1 APAF1 APBA1 APBA3 APBB1 APBB2 APBB3 APC APCDD1 APCDD1L APEH APEX1 APEX2 APH1A APH1B API5 APIP APLF APLN APLP1 APLP2 APMAP APOA1 APOBEC3B APOBEC3C
APOBEC3D APOBEC3F APOBEC3G APOC1 APOE APOL1 APOL2 APOL6 APOM APOO APOOL APPBP2 APPL1 APPL2 APRT APTX AQP11 AQP3 AQP4-AS1 AQR AR ARAF ARAP1 ARAP2 ARAP3
ARC ARCN1 AREG AREL1 ARF1 ARF3 ARF4 ARF5 ARFGAP1 ARFGAP2 ARFGAP3 ARFGEF1 ARFGEF2 ARFGEF3 ARFIP1 ARFIP2 ARFRP1 ARG2 ARGLU1 ARHGAP1 ARHGAP10 ARHGAP11A ARHGAP11B ARHGAP12 ARHGAP17
ARHGAP18 ARHGAP19 ARHGAP19-SLIT1 ARHGAP20 ARHGAP21 ARHGAP22 ARHGAP23 ARHGAP24 ARHGAP26 ARHGAP27 ARHGAP29 ARHGAP31 ARHGAP32 ARHGAP33 ARHGAP4 ARHGAP40 ARHGAP42 ARHGAP44 ARHGAP5 ARHGAP5-AS1 ARHGAP6 ARHGAP8 ARHGDIA ARHGDIB ARHGEF1
ARHGEF10 ARHGEF10L ARHGEF11 ARHGEF12 ARHGEF16 ARHGEF17 ARHGEF18 ARHGEF19 ARHGEF2 ARHGEF25 ARHGEF26 ARHGEF26-AS1 ARHGEF28 ARHGEF3 ARHGEF37 ARHGEF38 ARHGEF39 ARHGEF40 ARHGEF7 ARID1A ARID2 ARID3A ARID3B ARID3C ARID4A
ARID4B ARID5A ARID5B ARIH1 ARIH2 ARIH2OS ARK2N ARL1 ARL10 ARL13B ARL14 ARL14EP ARL15 ARL16 ARL2 ARL2-SNX15 ARL2BP ARL3 ARL4A ARL4D ARL5A ARL5B ARL5C ARL6 ARL6IP1
ARL6IP4 ARL6IP5 ARL6IP6 ARL8A ARL8B ARL9 ARMC1 ARMC10 ARMC2 ARMC3 ARMC5 ARMC6 ARMC7 ARMC8 ARMC9 ARMCX1 ARMCX2 ARMCX3 ARMCX4 ARMCX5 ARMCX5-GPRASP2 ARMCX6 ARMH1 ARMH3 ARMH4
ARNT ARNT2 ARPC1A ARPC1B ARPC2 ARPC3 ARPC4 ARPC4-TTLL3 ARPC5 ARPC5L ARPIN ARPIN-AP3S2 ARPP19 ARRB1 ARRB2 ARRDC1 ARRDC1-AS1 ARRDC2 ARRDC3 ARRDC4 ARSA ARSB ARSD ARSI ARSJ
ARSK ART3 ART5 ARV1 ARVCF AS3MT ASAH1 ASAH2B ASAP1 ASAP2 ASAP3 ASB1 ASB13 ASB16-AS1 ASB3 ASB6 ASB7 ASB8 ASB9 ASCC1 ASCC2 ASCC3 ASCL1 ASCL2 ASF1A
ASF1B ASGR1 ASH1L ASH2L ASIC1 ASL ASNS ASNSD1 ASPH ASPHD1 ASPHD2 ASPM ASPSCR1 ASRGL1 ASS1 ASTE1 ASTN1 ASTN2 ASXL1 ASXL2 ASXL3 ATAD1 ATAD2 ATAD2B ATAD3A
ATAD3B ATAD5 ATE1 ATF1 ATF2 ATF3 ATF4 ATF5 ATF6 ATF6B ATF7 ATF7IP ATF7IP2 ATG10 ATG101 ATG12 ATG13 ATG14 ATG16L1 ATG16L2 ATG2A ATG2B ATG3 ATG4A ATG4B
ATG4C ATG4D ATG5 ATG7 ATG9A ATIC ATL1 ATL2 ATL3 ATM ATMIN ATOH1 ATOH7 ATOX1 ATP10D ATP11A ATP11B ATP12A ATP13A1 ATP13A2 ATP1A1-AS1 ATP1B1 ATP1B2 ATP1B3 ATP2A1
ATP2A2 ATP2A3 ATP2B4 ATP2C1 ATP2C2 ATP5F1A ATP5F1B ATP5F1C ATP5F1D ATP5F1E ATP5IF1 ATP5MC1 ATP5MC2 ATP5MC3 ATP5ME ATP5MF ATP5MF-PTCD1 ATP5MG ATP5MJ ATP5PB ATP5PD ATP5PF ATP5PO ATP6AP1 ATP6AP2
ATP6V0A1 ATP6V0A2 ATP6V0B ATP6V0C ATP6V0CP3 ATP6V0D1 ATP6V0E1 ATP6V0E2 ATP6V1A ATP6V1B2 ATP6V1C1 ATP6V1C2 ATP6V1D ATP6V1E1 ATP6V1F ATP6V1G2 ATP6V1H ATP7A ATP7B ATP8A1 ATP8A2 ATP8B1 ATP8B2 ATP8B3 ATP9A
ATP9B ATPAF1 ATPAF2 ATR ATRAID ATRIP ATRN ATRNL1 ATRX ATXN1 ATXN10 ATXN1L ATXN2 ATXN2L ATXN3 ATXN7 ATXN7L1 ATXN7L2 ATXN7L3 ATXN7L3B AUH AUNIP AUP1 AURKA AURKAIP1
AURKB AUTS2 AVEN AVL9 AVPI1 AVPR1A AVPR1B AVPR2 AXDND1 AXIN1 AXIN2 AXL AZI2 AZIN1 AZIN2 B2M B3GALNT1 B3GALNT2 B3GALT2 B3GALT6 B3GAT2 B3GAT3 B3GLCT B3GNT1 B3GNT2
B3GNT3 B3GNT4 B3GNT5 B3GNT7 B3GNT8 B3GNT9 B4GALNT1 B4GALNT2 B4GALNT3 B4GALNT4 B4GALT2 B4GALT3 B4GALT4 B4GALT5 B4GALT6 B4GALT7 B9D1 B9D2 BAALC BAALC-AS2 BABAM1 BABAM2 BACC1 BACE1 BACE2
BACH1 BACH2 BAD BAG1 BAG2 BAG4 BAG5 BAHD1 BAIAP2 BAIAP2L1 BAK1 BAMBI BANF1 BANF2 BANK1 BANP BAP1 BARD1 BARHL1 BARHL2 BARX1 BARX2 BASP1 BATF2 BATF3
BAX BAZ1A BAZ1B BAZ2A BAZ2B BBIP1 BBLN BBOF1 BBOX1 BBS1 BBS10 BBS12 BBS2 BBS4 BBS5 BBS7 BBS9 BBX BCAM BCAP29 BCAP31 BCAR1 BCAR3 BCAS2 BCAS3
BCAS4 BCAT1 BCAT2 BCCIP BCDIN3D BCKDHA BCKDHB BCKDK BCL10 BCL11A BCL11B BCL2 BCL2L10 BCL2L11 BCL2L12 BCL2L13 BCL2L2 BCL2L2-PABPN1 BCL3 BCL6B BCL7A BCL7B BCL7C BCL9L BCLAF1
BCO1 BCO2 BCOR BCR BCS1L BDH2 BDKRB2 BDNF BDNF-AS BDP1 BEAN1 BECN1 BEGAIN BEND3 BEND4 BEND5 BEND6 BEST4 BET1 BET1L BEX2 BEX4 BEX5 BFAR BFSP1
BGN BHLHA15 BHLHE22 BHLHE41 BHMT2 BICC1 BICD1 BICD2 BICDL1 BICDL2 BID BIK BIN1 BIN3 BIRC2 BIRC3 BIRC5 BIRC6 BIVM BKGD BLM BLMH BLNK BLOC1S1 BLOC1S1-RDH5
BLOC1S2 BLOC1S3 BLOC1S4 BLOC1S5 BLOC1S5-TXNDC5 BLOC1S6 BLVRA BLVRB BLZF1 BMAL1 BMAL2 BMERB1 BMF BMI1 BMP1 BMP2 BMP2K BMP3 BMP4 BMP6 BMP7 BMP8A BMP8B BMPER BMPR1A
BMPR1B BMPR2 BMS1 BMS1P4 BNC1 BNC2 BNIP1 BNIP2 BNIP3 BNIP3L BOC BOD1 BOD1L1 BOK BOK-AS1 BOLA1 BOLA3 BOLA3-DT BOP1 BORA BORCS6 BORCS7 BORCS7-ASMT BPGM BPHL
BPNT1 BPTF BRAF BRAP BRAT1 BRCA1 BRCA2 BRCC3 BRD1 BRD3 BRD7 BRD8 BRD9 BRF1 BRF2 BRI3BP BRINP1 BRINP2 BRINP3 BRIP1 BRIX1 BRK1 BRME1 BRMS1 BRMS1L
BROX BRPF1 BRPF3 BRSK2 BRWD1 BRWD1-AS1 BRWD3 BSCL2 BSDC1 BSN BSN-DT BSPRY BST1 BTAF1 BTBD1 BTBD10 BTBD19 BTBD2 BTBD3 BTBD6 BTBD7 BTBD8 BTBD9 BTC BTD
BTF3 BTF3L4 BTG2 BTG3 BTG4 BTN1A1 BTN2A1 BTN2A2 BTN2A3P BTN3A1 BTN3A2 BTN3A3 BTRC BUB1 BUB1B BUB3 BUD13 BUD31 BYSL BZW1 BZW2 C10orf53 C10orf67 C10orf88 C10orf95
C11orf24 C11ORF48 C11orf52 C11orf58 C11orf65 C11orf68 C11orf71 C11orf87 C11orf91 C11orf96 C12orf42 C12orf43 C12orf56 C12orf57 C12orf60 C12orf71 C12orf75 C14orf119 C14orf132 C14orf39 C14orf93 C15orf40 C15orf61 C15orf62 C16orf46
C16orf86 C16orf95 C17orf100 C17orf58 C17orf75 C18ORF21 C18orf32 C18orf54 C19orf12 C19orf25 C19orf33 C19orf44 C19orf47 C19orf48P C19orf53 C19orf73 C1D C1GALT1 C1GALT1C1 C1orf115 C1orf122 C1orf159 C1orf174 C1orf198 C1orf21
C1orf210 C1orf216 C1orf220 C1orf35 C1orf50 C1orf52 C1orf53 C1orf56 C1orf74 C1orf94 C1QBP C1QL1 C1QL3 C1QL4 C1QTNF1 C1QTNF2 C1QTNF4 C1QTNF6 C1R C1RL C1RL-AS1 C20orf144 C20orf96 C21orf58 C21orf91
C22orf23 C22orf39 C2CD2 C2CD2L C2CD3 C2CD4A C2CD4B C2CD4C C2CD4D C2CD5 C2orf15 C2orf42 C2orf68 C2orf69 C2orf72 C2orf76 C3 C3orf18 C3orf38 C3orf52 C3orf62 C3orf70 C3orf80 C4orf33 C4orf36
C4orf46 C5orf15 C5orf22 C5orf24 C5orf34 C5orf46 C5orf52 C5orf63 C6orf118 C6orf120 C6orf132 C6orf141 C6orf52 C6orf62 C6orf89 C7orf25 C7orf57 C8G C8orf33 C8orf34 C8orf44 C8orf44-SGK3 C8orf48 C8orf58 C8orf76
C8orf82 C9orf163 C9orf40 C9orf43 C9orf50 C9orf72 C9orf78 C9orf85 CA10 CA11 CA12 CA13 CA14 CA2 CA3 CA5B CA5BP1 CA7 CA8 CA9 CAAP1 CAB39 CAB39L CABCOCO1 CABIN1
CABLES1 CABLES2 CABP1 CABP7 CABYR CACFD1 CACHD1 CACNA1A CACNA1C CACNA1D CACNA1E CACNA1G CACNA2D1 CACNA2D2 CACNA2D3 CACNB1 CACNB4 CACNG4 CACTIN CACTIN-AS1 CACUL1 CACYBP CAD CADM1 CADM2
CADM4 CADPS CADPS2 CAGE1 CALB1 CALB2 CALCB CALCOCO1 CALCOCO2 CALCRL CALD1 CALHM2 CALM1 CALM3 CALML3 CALR CALR3 CALU CALY CAMK1 CAMK1D CAMK1G CAMK2B CAMK2D CAMK2G
CAMK2N1 CAMK2N2 CAMK4 CAMKK1 CAMKK2 CAMKMT CAMLG CAMSAP1 CAMSAP2 CAMSAP3 CAMTA1 CAMTA2 CAND1 CAND2 CANT1 CANX CAP1 CAP2 CAPG CAPN1 CAPN10 CAPN15 CAPN2 CAPN5 CAPN7
CAPN8 CAPNS1 CAPNS2 CAPRIN1 CAPRIN2 CAPS2 CAPZA1 CAPZA2 CAPZB CARD10 CARD11 CARD16 CARD19 CARD6 CARD8 CARF CARHSP1 CARINH CARM1 CARNMT1 CARS1 CARS2 CASC15 CASC2 CASD1
CASK CASKIN1 CASKIN2 CASP10 CASP14 CASP2 CASP3 CASP4 CASP6 CASP7 CASP8 CASP8AP2 CASP9 CASR CAST CASZ1 CAT CATSPER2P1 CATSPERD CATSPERE CATSPERG CAV2 CBARP CBFA2T2 CBFB
CBL CBLB CBLC CBLL1 CBLN1 CBLN3 CBR1 CBR3 CBR4 CBS CBX1 CBX2 CBX3 CBX3P2 CBX4 CBX5 CBX6 CBX7 CBX8 CBY1 CC2D1A CC2D1B CC2D2A CC2D2B CCAR1
CCAR2 CCBE1 CCDC102A CCDC102B CCDC106 CCDC107 CCDC110 CCDC112 CCDC117 CCDC12 CCDC120 CCDC121 CCDC122 CCDC124 CCDC126 CCDC127 CCDC13 CCDC134 CCDC136 CCDC137 CCDC138 CCDC14 CCDC142 CCDC146 CCDC148
CCDC15 CCDC150 CCDC152 CCDC157 CCDC159 CCDC160 CCDC163 CCDC167 CCDC169 CCDC169-SOHLH2 CCDC170 CCDC171 CCDC174 CCDC175 CCDC177 CCDC178 CCDC18 CCDC180 CCDC181 CCDC184 CCDC185 CCDC186 CCDC22 CCDC24 CCDC25
CCDC28A CCDC28B CCDC3 CCDC32 CCDC34 CCDC38 CCDC39 CCDC40 CCDC42 CCDC43 CCDC47 CCDC50 CCDC51 CCDC57 CCDC59 CCDC6 CCDC61 CCDC62 CCDC66 CCDC68 CCDC69 CCDC7 CCDC71 CCDC71L CCDC74A
CCDC74B CCDC77 CCDC78 CCDC8 CCDC80 CCDC82 CCDC83 CCDC85A CCDC85B CCDC85C CCDC86 CCDC87 CCDC88A CCDC88C CCDC9 CCDC90B CCDC92 CCDC93 CCDC97 CCK CCKBR CCM2 CCNA1 CCNA2 CCNB1
CCNB1IP1 CCNB2 CCNC CCND1 CCND2 CCND3 CCNDBP1 CCNE1 CCNE2 CCNF CCNG1 CCNG2 CCNH CCNI CCNI2 CCNJ CCNJL CCNK CCNL2 CCNO CCNT1 CCNT2 CCNYL1 CCP110 CCPG1
CCR10 CCS CCSAP CCSER1 CCSER2 CCT2 CCT3 CCT4 CCT5 CCT6A CCT6A2P CCT6A3P CCT6B CCT7 CCT8 CCZ1 CCZ1B CD109 CD14 CD151 CD160 CD164 CD164L2 CD1D CD200
CD24 CD274 CD276 CD2AP CD2BP2 CD302 CD320 CD34 CD38 CD40 CD46 CD47 CD55 CD58 CD63 CD68 CD70 CD72 CD74 CD81 CD82 CD83 CD8A CD9 CD99L2
CD99P1 CDA CDADC1 CDAN1 CDC123 CDC14A CDC14B CDC16 CDC20 CDC20B CDC23 CDC25A CDC25B CDC25C CDC26 CDC27 CDC34 CDC37 CDC37L1 CDC40 CDC42 CDC42BPA CDC42BPB CDC42BPG CDC42EP1
CDC42EP2 CDC42EP3 CDC42EP4 CDC42EP5 CDC42SE1 CDC42SE2 CDC45 CDC5L CDC6 CDC7 CDC73 CDCA2 CDCA3 CDCA4 CDCA5 CDCA7 CDCA7L CDCA8 CDCP1 CDH1 CDH10 CDH11 CDH12 CDH13 CDH15
CDH18 CDH2 CDH23 CDH24 CDH3 CDH4 CDH8 CDHR1 CDHR2 CDIN1 CDIP1 CDIPT CDK1 CDK10 CDK11A CDK11B CDK12 CDK13 CDK16 CDK17 CDK18 CDK19 CDK2 CDK20 CDK2AP1
CDK4 CDK5R1 CDK5R2 CDK5RAP1 CDK5RAP2 CDK5RAP3 CDK7 CDK8 CDK9 CDKAL1 CDKL1 CDKL2 CDKL3 CDKL5 CDKN1C CDKN2A CDKN2AIP CDKN2B CDKN2B-AS1 CDKN2C CDKN2D CDKN3 CDNF CDO1 CDON
CDPF1 CDR2 CDR2L CDRT15P3 CDS1 CDS2 CDT1 CDV3 CDX2 CDYL2 CEACAM1 CEACAM5 CEBPA CEBPD CEBPG CEBPZ CECR2 CECR7 CELF1 CELF4 CELF5 CELF6 CELSR1 CELSR2 CELSR3
CEMIP CEMP1 CENATAC CENPA CENPB CENPBD1P CENPC CENPE CENPF CENPH CENPI CENPK CENPL CENPM CENPN CENPO CENPP CENPQ CENPS CENPS-CORT CENPT CENPU CENPV CENPW CEP104
CEP112 CEP120 CEP126 CEP128 CEP131 CEP135 CEP15 CEP152 CEP162 CEP164 CEP170 CEP170B CEP19 CEP192 CEP250 CEP290 CEP295 CEP350 CEP41 CEP44 CEP55 CEP57 CEP57L1 CEP63 CEP68
CEP70 CEP72 CEP76 CEP78 CEP83 CEP85 CEP85L CEP89 CEP95 CEP97 CEPT1 CERCAM CERK CERKL CERS1 CERS2 CERS4 CERS5 CERS6 CES2 CETN2 CETN3 CETN4P CFAP119 CFAP161
CFAP184 CFAP20 CFAP206 CFAP20DC CFAP210 CFAP221 CFAP263 CFAP276 CFAP298 CFAP299 CFAP300 CFAP36 CFAP410 CFAP418 CFAP43 CFAP44 CFAP52 CFAP53 CFAP57 CFAP58 CFAP61 CFAP65 CFAP68 CFAP69 CFAP70
CFAP77 CFAP90 CFAP97 CFAP97D1 CFD CFDP1 CFH CFL1 CHCT1 CHLSN CIMIP2C CIMIP5 CIMIP6 CIROZ CLBA1 CLMB COA8 COQ8A COQ8B COXFA4L3 CPAP CPLANE1 CRYBG1 CRYBG2 CSTPP1
CYBC1 CYREN CZIB DCPH1 DEMA1 DEPP1 DEUP1 DGLUCY DIPK2A DMAC2 DMAC2L DNAAF19 DNAAF8 DNAAF9 DNAI7 DOCK8-AS1 DORIP1 DRC2 ECRG4 EMSY EPCIP-AS1 EPOP ERG28 FAAP100 FAAP24
FAM120A2P FAM174C FAM241A FAM241B FERRY3 FIMP1 FIRRM FMC1 FNDC11 FSAF1 FYB2 GATD3 GET3 GOLM2 GON7 GPAT3 GPAT4 GPRASP3 GRK2 GRK3 HAPSTR1 HDHD5-AS1 HDIP1 HIKESHI HPF1
HROB IFTAP ILRUN INAVA INSYN1 INTS13 INTS15 JHY KCNJ5-AS1 KICS2 KNL1 KYAT1 KYAT3 LIAT1 LINC02693 LINC02872 LINC02875 LINC02897 LINC02908 LINC03042 LTAP1 MACIR MAIP1 MAPDA MCUB
MEIOC METTL26 MICOS13 MIR1915HG MIR646HG MISO1 MIX23 MOSMO MRNIP MTNAP1 MTRES1 MTRFR MYG1 NAXD NAXE NCBP3 NDUFAF8 NICOL1 NKAPD1 NOCT NOPCHAP1 ODAD1 ODAD2 ODAD3 ODAPH
ODR4 PALM2AKAP2 PAXX PCOTH PEX39 PGCKA1 PGGHG PHAF1 PIERCE1 POLR1G POPDC1 POPDC1-AS1 PRMT2IP PRXL2C QNG1 QTGAL RAB5IF RBIS REX1BD RHEX RIMOC1 RIOX1 RLIG1 RMC1 RMP64
RNF32-DT RPP38-DT RTL10 RTRAF RUSF1 S1PR3 SAMTOR SELENOH SGF29 SHFL SHLD1 SLF1 SLIRP-OT1 SMIM29 SNHG28 SNHG32 SPACA9 SPINDOC SPMAP1 SPMIP4 SPMIP5 SPOUT1 SPRING1 STMP1 STUM
SVBP TEDC1 TEDC2 TEKTL1 TIMM29 TLE5 TMEM121B TMEM132E-DT TMEM250 TMEM266 TMEM267 TMEM268 TOP6BL TRAPPC14 TRIR TRMO TSLIG2 TWNK UQCC4 UQCC6 VMA22 VPS35L VPS50 VSIR VXN
WASHC3 WDCP XTBD1 YJU2 YJU2B YWHAH-AS1 ZFTA ZNF22-AS1 ZNG1A ZNG1B ZNG1C ZNG1E
